lateral mesodermal cell differentiation
Homo sapiens, Gene Ontology annotations

The process in which a relatively unspecialized cell acquires the specialized features of a lateral mesoderm cell.

Identifier: GO:0048371
Synonyms: lateral mesoderm cell differentiation; lateral plate mesoderm cell differentiation; lateral plate mesodermal cell differentiation
Parent terms: is a mesodermal cell differentiation; part of lateral mesoderm formation
Aspect: biological process
Evidence codes: IEA electronic annotation

Genes annotated directly (1):
- TAF10 (TATA-box binding protein associated factor 10): involved in, IEA
